# NONHSAG025197

Organism: Homo sapiens
Source: miEAA, NPInter precursor

microRNAs (2):
- hsa-mir-30c-1
- hsa-mir-411
